Disease: physical disorder
Species: Caenorhabditis elegans
Database: Alliance of Genome Resources disease annotations
Description: A disease that has material basis in a genetic abnormality, error with embryonic development, infection or compromised intrauterine environment.
Identifier: DOID:0080015
Synonyms: congenital disorder
Parent terms: is a disease
Child terms with annotated genes: congenital hypothyroidism (28); congenital stationary night blindness (27); visceral heterotaxy (20); congenital adrenal insufficiency (1); congenital muscular dystrophy (42); orofacial cleft (60); congenital generalized lipodystrophy (8); severe congenital neutropenia (7); primary congenital glaucoma (5); congenital bile acid synthesis defect (16); congenital adrenal hyperplasia (14); renal-hepatic-pancreatic dysplasia (1); agnathia-otocephaly complex (1); lethal congenital contracture syndrome (7); congenital chylothorax (3); congenital hereditary endothelial dystrophy of cornea (2); autosomal recessive congenital ichthyosis (26); congenital central hypoventilation syndrome (2); congenital diarrhea (21); immune dysregulation, neurodevelopmental defects, and colitis (1); neural tube defect (42); Compton-North congenital myopathy (1); congenital myopathy 4A (1); congenital fibrosis of the extraocular muscles (7); cleft palate-lateral synechia syndrome (1); multiple congenital anomalies-hypotonia-seizures syndrome (4); nonsyndromic congenital nail disorder (2); caudal regression syndrome (2); autosomal dominant congenital deafness with onychodystrophy (2); arthrogryposis multiplex congenita (57); lethal congenital glycogen storage disease of heart (3); developmental and epileptic encephalopathy 117 (1); congenital mirror movement disorder (3); large congenital melanocytic nevus (1); congenital contractural arachnodactyly (1); congenital sucrase-isomaltase deficiency (2); congenital lactase deficiency (1); MLS syndrome (2); blepharophimosis (4); imperforate anus (18); hypospadias (13); gastroschisis (6); polydactyly (30); congenital hypoplastic anemia (36); Silver-Russell syndrome (1); Leber congenital amaurosis (37); congenital heart disease (291); myotonia congenita (8); congenital afibrinogenemia (2); congenital nervous system abnormality (194); congenital myasthenic syndrome (29); congenital diaphragmatic hernia (32); congenital structural myopathy (35); congenital disorder of glycosylation (65); congenital hemolytic anemia (100); Congenital Foot Deformities (32); congenital nystagmus (6); radioulnar synostosis (2)
Further genes annotated only to more specific terms: 1040
Evidence codes: IEA electronic annotation

Associated genes (2):
- dbl-1 (Protein dbl-1): implicated via orthology, IEA based on Bmp4 (Mmu)
- egl-15 (Myoblast growth factor receptor egl-15;receptor protein-tyrosine kinase): implicated via orthology, IEA based on FGFR1 (Hsa)
